Gene list: hsa-miR-489
Species: Homo sapiens
Database: Harmonizome dataset TargetScan Predicted Conserved microRNA Targets
Description: microRNA 489. microRNAs (miRNAs) are short (20-24 nt) non-coding RNAs that are involved in post-transcriptional regulation of gene expression in multicellular organisms by affecting both the stability and translation of mRNAs. miRNAs are transcribed by RNA polymerase II as part of capped and polyadenylated primary transcripts (pri-miRNAs) that can be either protein-coding or non-coding. The primary transcript is cleaved by the Drosha ribonuclease III enzyme to produce an approximately 70-nt stem-loop precursor miRNA (pre-miRNA), which is further cleaved by the cytoplasmic Dicer ribonuclease to generate the mature miRNA and antisense miRNA star (miRNA*) products. The mature miRNA is incorporated into a RNA-induced silencing complex (RISC), which recognizes target mRNAs through imperfect base pairing with the miRNA and most commonly results in translational inhibition or destabilization of the target mRNA. The RefSeq represents the predicted microRNA stem-loop. [provided by RefSeq, Sep 2009] (NCBI Entrez Gene Database, 574442)
Link: http://www.targetscan.org/cgi-bin/targetscan/vert_70/targetscan.cgi?mirg=hsa-miR-489
Set type: microRNA
Association: target gene-microRNA associations predicted using conserved miRNA seed sequences
Measurement: association by computational motif search

Genes (234):
PNISR, RIPK4, OR2W5, RBPMS, FBXO40, PKP1, HS6ST3, ANKRD49, UPF3B, SPTSSA, PAX3, EI24, ETNK1, CRK, ZNF639, ACKR4, TMPRSS11E, CILP, TMPRSS11F, SLC16A7, NF2, ZNF618, ZMAT3, SRSF7, SMARCA1,
UBE2I, RAPGEF2, PARM1, SLC7A11, C14orf119, RNF111, PALS1, SRSF1, FZD3, TLE4, HRH4, CACNA1D, RPP14, GRIK2, LNPK, SEMA6A, RBMS3, ATP5PB, NRIP1, MNS1, PIGR, HBEGF, PPP1CB, EFNA5, SLC25A21,
ITPK1, ATXN7L3B, LONRF2, ZNF24, MAPK14, KRT7, B4GALT3, PDE1B, SHC4, NYAP1, PTPN11, CACNG3, IPO5, RLIM, LIPH, ZMYND8, NUFIP2, KLHL28, NTRK3, PELI2, VAV3, KCNN2, MYO5A, TMEM35A, RAB3A,
IRAG1, MSN, VAPA, LRRC4, RBMS1, C12orf42, MAP3K2, SPATS2L, MTX3, TAOK1, ATF7, AHSA2P, GLI3, TLK1, IMPACT, GLIPR2, CISD2, MVB12B, COQ10B, NPEPPS, MAPRE2, MAPKAP1, SYTL5, CWC25, AKIRIN2,
CELF2, MAP3K20, CEP41, EOLA1, MYCBP2, SNN, GLDN, PPP1R9A, KIAA1549, FRMD4A, RIC8B, BEND4, SUSD6, TRIL, ERGIC1, SLC41A1, CAPN5, PITX2, SLC12A4, HDAC2, PCBP1, BIRC6, LURAP1, SMC1A, PACRG,
SMURF1, ZCCHC14, FNDC5, DLX1, UBE2W, TEX38, JADE1, RIC3, TIMP2, TMEM260, LARP1B, KCNJ12, SORL1, DIAPH1, SBNO1, CHD1, COCH, KLHL29, GLIS3, CALM1, TSC1, KANK4, MATR3, SLC12A2, USP48,
STRN, COPS2, MFAP3L, EYA1, GOSR2, CSNK1G1, KIF5C, PSMF1, UBE2D3, TPM4, EFR3A, ZNF148, TRPA1, PGP, SZRD1, IPO7, KLHL32, VMA21, PAX6, DNAJC3, CLOCK, NACC2, ATP2A3, USP4, TLR4,
PSME3, TMEM64, KLF3, ACVR1C, INSR, CDC73, LHX6, AEBP2, STC2, SMAD3, TMEM106B, ATXN3, HNRNPC, SCN2A, VAPB, ATRN, BDNF, PRICKLE2, FBXW7, E2F7, MMP2, ARFGEF2, SPIN1, SLC7A6, CTDSPL2,
SYT14, LIN7C, CLCN5, DSEL, BACH1, CBX5, PHC3, CLDN16, KPNA6, VPS53, PPM1E, DCC, CACNA2D2, C5orf24, LRATD1, SOX12, AADACL3, HAPSTR1, USP46, DGKE, PRPF40A, CLMN, AGPS, ELAPOR2, DNAJC6,
DNM3, LCOR, OPCML, PAIP2B, RORA, AKT3, PRTG, TRIQK, SGCD
